microRNA set: regulation of heme biosynthetic process (GO:0070453)
Species: Homo sapiens
Database: miEAA, GO Annotations indirect mature

microRNAs (67):
- hsa-miR-1910-3p
- hsa-miR-15a-3p
- hsa-miR-3622a-5p
- hsa-miR-4269
- hsa-miR-564
- hsa-miR-29b-1-5p
- hsa-miR-148a-3p
- hsa-miR-302a-5p
- hsa-miR-30b-3p
- hsa-miR-4717-5p
- hsa-miR-6799-5p
- hsa-miR-3689a-3p
- hsa-miR-4537
- hsa-miR-6511a-5p
- hsa-miR-4673
- hsa-miR-181a-5p
- hsa-miR-24-3p
- hsa-miR-7851-3p
- hsa-miR-2467-3p
- hsa-miR-921
- hsa-miR-4649-3p
- hsa-miR-3929
- hsa-miR-4676-5p
- hsa-miR-4257
- hsa-miR-298
- hsa-miR-575
- hsa-miR-6086
- hsa-miR-1827
- hsa-miR-30c-5p
- hsa-miR-4728-5p
- hsa-miR-3192-5p
- hsa-miR-6715b-5p
- hsa-miR-744-5p
- hsa-miR-4284
- hsa-miR-149-3p
- hsa-miR-665
- hsa-miR-650
- hsa-miR-373-3p
- hsa-miR-142-3p
- hsa-miR-3689b-3p
- hsa-miR-7160-5p
- hsa-miR-5186
- hsa-miR-3174
- hsa-miR-7106-5p
- hsa-miR-6883-5p
- hsa-miR-409-5p
- hsa-miR-5704
- hsa-miR-3612
- hsa-miR-4478
- hsa-miR-6785-5p
- hsa-miR-6858-3p
- hsa-miR-377-5p
- hsa-miR-873-5p
- hsa-miR-6073
- hsa-miR-4645-5p
- hsa-miR-6779-5p
- hsa-miR-148b-3p
- hsa-miR-4661-5p
- hsa-miR-3689c
- hsa-miR-218-5p
- hsa-miR-3135a
- hsa-miR-500a-5p
- hsa-miR-1273h-5p
- hsa-miR-4755-3p
- hsa-miR-28-3p
- hsa-miR-6780a-5p
- hsa-miR-490-3p
